distal myopathy with rimmed vacuoles
Caenorhabditis elegans, Alliance of Genome Resources disease annotations

A distal myopathy that is characterized by adult onset of muscle weakness affecting the distal upper and lower limbs, which may result in walking difficulties, as well as proximal weakness of the shoulder girdle muscles and that has material basis in by heterozygous mutation in the SQSTM1 gene on chromosome 5q35.

Identifier: DOID:0081363
Synonyms: distal myopathy, with or without rimmed vacuoles
Parent terms: is a autosomal dominant disease; is a distal myopathy
Evidence codes: IEA electronic annotation

Associated genes (5):
- sqst-4 (ZZ-type domain-containing protein): implicated via orthology, IEA based on SQSTM1 (Hsa)
- sqst-3 (ZZ-type domain-containing protein): implicated via orthology, IEA based on SQSTM1 (Hsa)
- sqst-1 (ZZ-type domain-containing protein): implicated via orthology, IEA based on SQSTM1 (Hsa)
- gldi-4 (ZZ-type domain-containing protein): implicated via orthology, IEA based on SQSTM1 (Hsa)
- sqst-2 (ZZ-type domain-containing protein): implicated via orthology, IEA based on SQSTM1 (Hsa)
